Adult Diffuse Large Cell Lymphoma
Homo sapiens, DisGeNET, all sources

UMLS: C0278762
Class: Neoplastic Process

Score 0.1 to 0.3 (1):
BCL6

Score below 0.1, mostly text-mined (38):
- BCL2 (BCL2 apoptosis regulator)
- CDKN2A (cyclin dependent kinase inhibitor 2A)
- PAX5 (paired box 5)
- TP53 (tumor protein p53)
- UHMK1 (U2AF homology motif kinase 1)
- CCND1 (cyclin D1)
- MME (membrane metalloendopeptidase)
- MYC (MYC proto-oncogene, bHLH transcription factor)
- BCL3 (BCL3 transcription coactivator)
- NBEAP1 (neurobeachin pseudogene 1)
- PRDM1 (PR/SET domain 1)
- CD14 (CD14 molecule)
- CD19 (CD19 molecule)
- MS4A1 (membrane spanning 4-domains A1)
- TNFRSF8 (TNF receptor superfamily member 8)
- CDK2 (cyclin dependent kinase 2)
- CDK4 (cyclin dependent kinase 4)
- IGH (immunoglobulin heavy locus)
- ITGAX (integrin subunit alpha X)
- MLH1 (mutL homolog 1)
- MSH2 (mutS homolog 2)
- MTAP (methylthioadenosine phosphorylase)
- ABCB1 (ATP binding cassette subfamily B member 1)
- PIM1 (Pim-1 proto-oncogene, serine/threonine kinase)
- REL (REL proto-oncogene, NF-kB subunit)
- SELL (selectin L)
- SLC7A4 (solute carrier family 7 member 4)
- STAT3 (signal transducer and activator of transcription 3)
- TP73 (tumor protein p73)
- TYMS (thymidylate synthetase)
- CDR3 (Cerebellar degeneration-related autoantigen-3)
- PDLIM7 (PDZ and LIM domain 7)
- TBC1D9 (TBC1 domain family member 9)
- IGHV3-69-1 (immunoglobulin heavy variable 3-69-1 (pseudogene))
- RTEL1 (regulator of telomere elongation helicase 1)
- KRT20 (keratin 20)
- ARHGAP24 (Rho GTPase activating protein 24)
- H3P10 (H3 histone pseudogene 10)
